Organism: Rattus norvegicus
Source: miEAA, GO Annotations indirect mature

microRNAs (5):
- rno-miR-30a-5p
- rno-miR-181a-5p
- rno-miR-34a-5p
- rno-miR-30b-5p
- rno-miR-30c-5p

microRNA set: negative regulation of stem cell proliferation (GO:2000647)
